Organism: Mus musculus
Source: miEAA, miRWalk GO mature

microRNAs (20):
- mmu-miR-30e-5p
- mmu-miR-206-3p
- mmu-miR-17-5p
- mmu-miR-362-5p
- mmu-miR-301b-3p
- mmu-miR-26a-5p
- mmu-miR-758-3p
- mmu-miR-7b-5p
- mmu-miR-149-5p
- mmu-miR-24-3p
- mmu-miR-425-5p
- mmu-miR-205-5p
- mmu-miR-136-5p
- mmu-miR-9-5p
- mmu-miR-340-5p
- mmu-miR-34b-5p
- mmu-miR-19b-3p
- mmu-miR-223-3p
- mmu-miR-541-5p
- mmu-miR-324-3p

microRNA set: GO0015631 tubulin binding
